pontocerebellar hypoplasia type 1C
Caenorhabditis elegans, Alliance of Genome Resources disease annotations

A pontocerebellar hypoplasia type 1 characterized by severe muscle weakness and failure to thrive apparent in the first months of life that has material basis in homozygous or compound heterozygous mutation in the EXOSC8 gene on chromosome 13q13.3.

Identifier: DOID:0112334
Synonyms: EXOSC8-RELATED CONDITION; HYPOMYELINATION WITH SPINAL MUSCULAR ATROPHY AND CEREBELLAR HYPOPLASIA; PCH1C
Parent terms: is a autosomal recessive disease; is a pontocerebellar hypoplasia type 1
Evidence codes: IEA electronic annotation

Associated genes (1):
- exos-8 (Ribosomal RNA-processing protein 43): implicated via orthology, IEA based on EXOSC8 (Hsa)
